Multiple Trauma
Homo sapiens, Harmonizome dataset HuGE Navigator Gene-Phenotype Associations

Set type: phenotype
Association: gene-phenotype associations by automated GWAS curation
Measurement: genetic association by text-mining

Genes (12):
CALCA CXCL8 HSPA1B HSPA1L IFNG IL10 IL1A IL1B IL4 IL6 LBP TNF
